microRNA set: Highly expressed in Small airway epithelial cell
Species: Homo sapiens
Database: miEAA, Cellular miRNAome Highly expressed mature

microRNAs (13):
- hsa-let-7a-5p
- hsa-let-7f-5p
- hsa-miR-100-5p
- hsa-miR-10a-5p
- hsa-miR-181a-5p
- hsa-miR-205-5p
- hsa-miR-21-5p
- hsa-miR-22-3p
- hsa-miR-27a-3p
- hsa-miR-30d-5p
- hsa-miR-31-5p
- hsa-miR-92a-3p
- hsa-miR-99b-5p
